Organism: Homo sapiens
Source: Harmonizome dataset DISEASES Experimental Gene-Disease Association Evidence Scores
Set type: disease
Association: gene-disease associations by integrating evidence from experimental studies
Measurement: genetic association by data aggregation from genome-wide association and other genetic association studies

Genes (126):
- TRANK1 (tetratricopeptide repeat and ankyrin repeat containing 1)
- H2BC13 (H2B clustered histone 13)
- PPM1M (protein phosphatase, Mg2+/Mn2+ dependent 1M)
- NT5C2 (5'-nucleotidase, cytosolic II)
- MAD1L1 (mitotic arrest deficient 1 like 1)
- NCAN (neurocan)
- PALB2 (partner and localizer of BRCA2)
- HLA-B (major histocompatibility complex, class I, B)
- ARL4AP1 (ARF like GTPase 4A pseudogene 1)
- INTS7 (integrator complex subunit 7)
- DGKH (diacylglycerol kinase eta)
- PDE10A (phosphodiesterase 10A)
- FBLN1 (fibulin 1)
- ZSWIM6 (zinc finger SWIM-type containing 6)
- FAM110C (family with sequence similarity 110 member C)
- MARK1 (microtubule affinity regulating kinase 1)
- MMP16 (matrix metallopeptidase 16)
- AGAP1 (ArfGAP with GTPase domain, ankyrin repeat and PH domain 1)
- MCTP1 (multiple C2 and transmembrane domain containing 1)
- CACNA1C (calcium voltage-gated channel subunit alpha1 C)
- TOP6BL (TOP6B like initiator of meiotic double strand breaks)
- ITIH1 (inter-alpha-trypsin inhibitor heavy chain 1)
- SNX19 (sorting nexin 19)
- ANK3 (ankyrin 3)
- DOK5 (docking protein 5)
- HLA-A (major histocompatibility complex, class I, A)
- PTBP2 (polypyrimidine tract binding protein 2)
- DPYD (dihydropyrimidine dehydrogenase)
- SPTLC1 (serine palmitoyltransferase long chain base subunit 1)
- FEZ1 (fasciculation and elongation protein zeta 1)
- LAMP3 (lysosome associated membrane protein 3)
- CMKLR1 (chemerin chemokine-like receptor 1)
- CDC25B (cell division cycle 25B)
- TLE4 (TLE family member 4, transcriptional corepressor)
- TMEM132C (transmembrane protein 132C)
- CACNB3 (calcium voltage-gated channel auxiliary subunit beta 3)
- KCNMB2 (potassium calcium-activated channel subfamily M regulatory beta subunit 2)
- MGAT4A (alpha-1,3-mannosyl-glycoprotein 4-beta-N-acetylglucosaminyltransferase A)
- CTSF (cathepsin F)
- CGNL1 (cingulin like 1)
- IFI44 (interferon induced protein 44)
- SKAP1 (src kinase associated phosphoprotein 1)
- NFIA (nuclear factor I A)
- SGO1 (shugoshin 1)
- PRKAG2 (protein kinase AMP-activated non-catalytic subunit gamma 2)
- LMAN2L (lectin, mannose binding 2 like)
- TTC39B (tetratricopeptide repeat domain 39B)
- ITIH3 (inter-alpha-trypsin inhibitor heavy chain 3)
- HNRNPC (heterogeneous nuclear ribonucleoprotein C)
- ATP8B3 (ATPase phospholipid transporting 8B3)
- TDRD9 (tudor domain containing 9)
- KIF18A (kinesin family member 18A)
- ZNF490 (zinc finger protein 490)
- GCNT1 (glucosaminyl (N-acetyl) transferase 1)
- DPY19L3 (dpy-19 like C-mannosyltransferase 3)
- DPP10 (dipeptidyl peptidase like 10)
- GPM6A (glycoprotein M6A)
- GRIK5 (glutamate ionotropic receptor kainate type subunit 5)
- SLITRK1 (SLIT and NTRK like family member 1)
- CMTM8 (CKLF like MARVEL transmembrane domain containing 8)
- CRACDL (CRACD like)
- LINC02694 (long independently transcribed non-coding RNA 2694)
- KCNS3 (potassium voltage-gated channel modifier subfamily S member 3)
- GARNL3 (GTPase activating Rap/RanGAP domain like 3)
- FOXO6 (forkhead box O6)
- MSRA (methionine sulfoxide reductase A)
- RASIP1 (Ras interacting protein 1)
- PARD6B (par-6 family cell polarity regulator beta)
- CTNNA2 (catenin alpha 2)
- NLRC5 (NLR family CARD domain containing 5)
- KCNU1 (potassium calcium-activated channel subfamily U member 1)
- BRWD1 (bromodomain and WD repeat domain containing 1)
- SYNE1 (spectrin repeat containing nuclear envelope protein 1)
- KIT (KIT proto-oncogene, receptor tyrosine kinase)
- SPRED1 (sprouty related EVH1 domain containing 1)
- GPR65 (G protein-coupled receptor 65)
- FGR (FGR proto-oncogene, Src family tyrosine kinase)
- KIAA1549L (KIAA1549 like)
- TENM4 (teneurin transmembrane protein 4)
- LRIG3 (leucine rich repeats and immunoglobulin like domains 3)
- PRSS3 (serine protease 3)
- SLC39A10 (solute carrier family 39 member 10)
- TMEM63C (transmembrane protein 63C)
- ADAMTS14 (ADAM metallopeptidase with thrombospondin type 1 motif 14)
- LINC00596 (long independently transcribed non-coding RNA 596)
- CDH2 (cadherin 2)
- AUTS2 (activator of transcription and developmental regulator AUTS2)
- DLC1 (DLC1 Rho GTPase activating protein)
- ENTREP1 (endosomal transmembrane epsin interactor 1)
- IRF2BP2 (interferon regulatory factor 2 binding protein 2)
- PDZD8 (PDZ domain containing 8)
- NPAS3 (neuronal PAS domain protein 3)
- ZNF385D (zinc finger protein 385D)
- SVEP1 (sushi, von Willebrand factor type A, EGF and pentraxin domain containing 1)
- SIAE (sialic acid acetylesterase)
- ARNT2 (aryl hydrocarbon receptor nuclear translocator 2)
- C15orf32 (chromosome 15 putative open reading frame 32)
- GFI1B (growth factor independent 1B transcriptional repressor)
- OLFM3 (olfactomedin 3)
- RPL10AP3 (ribosomal protein L10a pseudogene 3)
- OR3A2 (olfactory receptor family 3 subfamily A member 2)
- CAPN10 (calpain 10)
- ABLIM1 (actin binding LIM protein 1)
- PPM1K (protein phosphatase, Mg2+/Mn2+ dependent 1K)
- NMUR2 (neuromedin U receptor 2)
- GARRE1 (granule associated Rac and RHOG effector 1)
- THOC1 (THO complex subunit 1)
- SUMF1 (sulfatase modifying factor 1)
- TCF7L1 (transcription factor 7 like 1)
- COMMD10 (COMM domain containing 10)
- ZMIZ1 (zinc finger MIZ-type containing 1)
- NEBL (nebulette)
- HYCC1 (hyccin PI4KA lipid kinase complex subunit 1)
- WSCD2 (WSC domain sialate O sulfotransferase 2)
- KRTDAP (keratinocyte differentiation associated protein)
- KCNS1 (potassium voltage-gated channel modifier subfamily S member 1)
- ZDBF2 (zinc finger DBF-type containing 2)
- DNAH11 (dynein axonemal heavy chain 11)
- CD276 (CD276 molecule)
- PCBP3 (poly(rC) binding protein 3)
- CNTN1 (contactin 1)
- NGFR (nerve growth factor receptor)
- SLC45A4 (solute carrier family 45 member 4)
- WHRN (whirlin)
- CTSH (cathepsin H)
- ACOD1 (aconitate decarboxylase 1)

Gene set: bipolar disorder
A mood disorder that involves alternating periods of mania and depression. (Human Disease Ontology, DOID_3312)
